Organism: Macaca mulatta
Source: Gene Ontology annotations
Aspect: molecular function
Evidence codes: IBA biological aspect of ancestor; IEA electronic annotation

Genes annotated directly (2):
- BICD1 (BICD cargo adaptor 1): enables, IEA; IBA
- BICD2 (BICD cargo adaptor 2): enables, IEA; IBA

Genes annotated directly: enables, IBA; IEA (4):
- DNAAF1
- KASH5 (KASH domain containing 5)
- DCTN6 (dynactin subunit 6)
- CENPF (centromere protein F)

Genes annotated directly: enables, IEA (13):
APC ATMIN DNAAF8 GPSM2 GSK3B HDAC6 KATNB1 NUMA1 PAFAH1B1 PPP1R42 SMC3 SNCA TPR

GO term: dynein complex binding
Binding to a dynein complex, a protein complex that contains two or three dynein heavy chains and several light chains, and has microtubule motor activity.
Identifier: GO:0070840
Parent terms: is a protein-containing complex binding
